Hmx3
Mus musculus (genes given as human orthologs), Harmonizome dataset JASPAR Predicted Mouse Transcription Factor Targets 2025

H6 family homeobox 3.  (NCBI Entrez Gene Database, 340784)

Link: https://ncbi.nlm.nih.gov/gene/15373
Set type: transcription factor
Association: target gene-transcription factor associations predicted using known transcription factor binding site motifs
Measurement: association by computational motif search

Genes (1880):
SYCP3, SPIN2B, VN1R5, PRAMEF7, ZNF34, OR4C15, OR5P2, OR8K3, PRL, CLDN34, RBMY1D, ALYREF, MSANTD5, DEFA6, TAS2R14, OR8G5, OR5B3, OR4A16, MRGPRX1, SLC22A9, OR2AG2, IFNA7, CWC22, SPOP, OR5H15,
SSX4B, EIF1AY, CSTA, OR7G2, OR4B1, KLRC1, PCDHB5, TAS2R10, CYP3A5, SERPINB3, OR10AG1, HSD3B1, KLK1, SERPINB9, OR5T2, ZNF429, OR8H3, OR14A2, OR2AK2, OAS1, KRTAP4-5, OR14C36, OR7D4, SPATA31F1, FPR2,
OR4D10, NLRP4, OR5AL1, OR4C12, KLRB1, SIRPB1, GSDMC, SULT2A1, PCDHA4, OR7G1, KRTAP10-11, OR4K15, PCDHA9, OR2T5, PZP, LY6S, KRTAP4-3, OR8D1, OR5K3, OR5K4, OR4C46, APOBEC2, POTEA, OR5D3, VN1R4,
SLCO1A2, OR5D18, OR5L1, OR5K2, LPA, MNDA, CHIA, CRISP3, OR4C11, PRSS2, OR7E24, OR2A14, HAVCR1, OR5W2, ERMARD, OR2AJ1, NLRP9, SRP54, FAXDC2, DNAH7, COPS2, DUSP28, TMT1A, ZNF724, TRAT1,
IFIT1B, CLEC2D, SLC60A2, OR8D2, UGT1A6, H2AB2, OR5AC2, OR2AP1, MAGEB6, OR4X2, GZMB, CES1, LRRC19, OR1B1, PCDHB4, DSG1, OR5T3, PLSCR1, CCL21, RGS18, IRGM, OR6C1, RNF113A, OR10Q1, OR5B12,
MMP27, TAS2R13, CLEC4C, OR6C70, BPNT1, MMP12, ZNF775, OR5M9, OR8A1, IFIT3, SLC48A1, MPG, OR4L1, ERICH5, OR2H1, TAS2R42, OR5AN1, LILRB5, MSR1, TCP10L, KHDC1L, OTUD6B, PKD2L2, PMEL, DDX18,
OR10S1, HNMT, OR5M11, ANKRD37, CPVL, ANXA10, DDX56, ADCY8, BCL2A1, NHLH2, MFN1, OR5M1, CD163, OR2A1, OR10W1, H4C15, SHCBP1, PP2D1, TAAR8, OR2W1, DEFB107A, OR6C2, CES2, PLPPR2, H2BC4,
STEEP1, TP53RK, OR11H4, CRTC1, ASDURF, GUCA1B, ST20-MTHFS, ZNF845, DMD, IL17D, SLCO6A1, CDH19, OR52N4, AGTR1, MTFR2, SPINK9, GAL3ST3, OR6N2, NAT8, OR7A17, CASP12, OR51F1, SPPL2A, DAW1, OR10D3,
VEGFD, TMPRSS7, FAM9B, THOC1, OR1D2, TMEM45A, HIKESHI, FMO4, DCX, OR6C3, UGT2A1, YIPF4, ZNF233, MICA, FAM177A1, SAP18, RUNX2, SPATA31H1, CHRM2, OR8B12, CD200R1, FAM50B, MED12, H2AL3, GRM5,
CD300LF, OR6C76, OR4F17, OR10G6, TAC3, OR4F29, CDC25A, TRIM43B, L3MBTL1, MMP1, LAMA2, OR8U3, TCL1B, DEFB116, COX7B2, ARHGAP36, CAPZA1, REG1B, PREPL, FANCL, GPR18, RMND1, DCPH1, DCAF7, MRPS35,
MS4A6A, CNGB3, CASP1, SKIDA1, CEACAM18, DMTF1, SPINK5, MRPL32, MSTN, BRMS1L, SP8, TAS2R46, SLC22A14, TENT5D, GP2, NECAP1, HDAC9, PHEX, COPS3, TMEM62, FMO1, UBR3, RLIG1, GMNC, MBIP,
CDC42SE1, ERMAP, TDO2, OR5P3, ZNF750, ATG4A, BBS9, GFRAL, OR4C16, SDHAF4, OR8I2, MC2R, TMPRSS11E, ZNF780A, STEAP4, C5, CPAMD8, C4BPA, FBXW12, EPGN, ISOC2, P2RY14, TFEC, ZC3H7B, ELL2,
FOXN3, RHOG, OR52A5, SLCO1C1, ZNF561, PCDHA8, ARMCX1, OR9H1, SAMSN1, SAMD9L, OR8K5, ZNF536, RRH, TMEFF2, SULF1, DEFB103B, OR10G9, IQCJ, KNSTRN, KNL1, TRIM6-TRIM34, MRPL11, ASZ1, CEP43, PCDHGA5,
ALDH1A1, KIF4A, TEFM, HOOK2, PFKM, MAPRE2, MAGEA10, SELENOI, ZNF250, SCN3A, PRR23B, KIF3C, PRPS1L1, MTFMT, ANGPTL1, SERPINA9, PPP1R3C, MPZ, SLFN12L, EXOC1, KLHL24, CHRNA5, CS, MEF2C, POLR1A,
IL2, PHGDH, RMDN2, ANO2, CRISP1, GLTPD2, H2BC13, FGF10, ATP5MGL, PHTF1, MID1IP1, BMP5, DYNC1I2, GATB, VPS25, CWF19L2, CCDC59, CAPN13, PTER, DCTN2, FCER2, PLIN4, SH3D19, SERPINA3, ZNF519,
MRPS21, OGT, FBF1, CASK, SELENBP1, OR6C6, MDM4, ENTHD1, VWA5A, APOL3, MLH3, PHF6, TBC1D7, NUP160, NFIA, SLC26A3, ATP11B, OR56A3, EPC1, SH2D1B, FAIM, GRAMD1C, RNF128, ADH7, SMIM40,
RMP64, EYA1, JPT2, CTXN2, TMCO2, GLIPR1L1, CD53, OR52N2, STX8, MAD1L1, NUDT1, SMOX, SOAT1, NCKAP5, DDO, SPATA7, SULT1E1, NMT1, MYO1E, OXNAD1, PPT1, RAET1E, SRL, SUSD6, TLR4,
AGXT, MRPL9, PKIG, FBXL5, PCDHA5, GPATCH3, OR5I1, UCHL3, UGT2A2, IFNB1, PGAP1, SIRT1, SPATA9, IL10, PCDHA2, TAFA1, NUCKS1, CHGA, HBE1, ZNF397, DRGX, OR11H7, LIPT2, DCAF17, DNAH5,
TRPM8, HJURP, OR11G2, NTAQ1, SFT2D1, CDKN3, SLC10A2, ZNF317, MDFIC2, IDO2, SMPDL3A, TMEM232, UGT2A3, ABCA8, ACSM3, CSMD3, PPP1R2B, RPL29, F9, GALNT5, NUTM2F, PSMA8, A1CF, TENM4, SQOR,
SERPINB13, OR13C3, PTH2R, OLR1, CXCR1, ESR1, ALPK3, METTL17, HMOX2, B4GALT7, TMEM167A, LMF1, TET3, NUAK2, RSBN1, PCED1B, KRTAP4-12, PHYHIPL, OLFM4, SLC25A30, GPR52, PRSS58, CLHC1, CNGA1, GALK2,
HIPK4, PCDHGA7, DPT, VPREB1, CLINT1, TMEM35B, ST8SIA3, B3GNT5, SHLD2, AS3MT, RPS6KA5, NFKBIZ, SLC35F6, MRPL41, PGCKA1, OR8G3, METTL2B, DYNLT1, OR4K2, GTF2H2C, RPLP1, CLEC16A, TMEM126A, MED19, SCG2,
RLBP1, OR5AS1, CYLC1, CXCL3, CDC14A, ASB12, NSFL1C, CXADR, RERE, KCNH8, PCDHB6, GBP2, KYNU, AIFM3, MAP2K7, AQP4, WDR72, HSD17B7, RSPH3, PCM1, FAM111A, PCDHA3, OR9I1, KDELR2, RBM44,
BPHL, MEP1B, DDB1, TKFC, HOXB4, PCDH20, LDLR, TEPSIN, NDUFAF8, PDHX, MPHOSPH8, OR5M3, CHODL, ASTL, OR10A2, EXOC6, SLC24A1, ERMN, IL6ST-DT, EXOSC1, RORA, TAMM41, ERCC3, KIDINS220, GABRG2,
TMEM182, UQCRC1, STIMATE, DERA, SPAM1, ADAR, SERPINA1, PSMA2, SNX11, OR4P4, NR1I3, EPHX4, IPMK, SYSRN, ACACA, TADA2A, KIFBP, PIGC, RAB18, STK31, RBM41, SERPINB6, SPATA31G1, NTN1, ZNF334,
S100A2, TRMU, LRRTM4, TNFRSF10D, TMEM218, CYP4F12, OR6X1, VPS4A, OR2T7, C1S, SYT3, FZD2, MUC20, RPL27A, ITM2C, VAMP4, AP3B2, CHGB, EIF4A3, TFEB, CIMIP1, FCER1A, CBY2, TGIF2LY, ATP6V1C1,
IPPK, OR3A1, MAGIX, PCDHA11, AGR2, GDPD4, FLII, MLKL, XCR1, PDZD11, ANKRD44, TRIM31, CLEC10A, FBXO7, DESI2, PDE6C, DAD1, CDKAL1, C1QTNF7, NOX4, ID2, MAPKAP1, OR6K6, OR4C45, TIMM17A,
AADACL4, HTR2C, IMPG1, ABCB5, CPT1A, SLCO1B1, NBDY, OR10A3, LRRC10, LHFPL7, ANKRD40CL, WDR47, H2AC4, TYW2, ATOH7, NME7, CD28, ELMOD3, RETSAT, PLEKHA8, DKK4, LBX2, ADAM7, SCO2, CTDSP1,
NEDD9, LOC107987479, PLIN1, EXD2, ACTRT1, FAM228B, PLPP3, TEX47, MS4A5, POLN, HAUS3, OR52R1, MGST3, OR2Y1, A2M, A1BG, TOMM22, CDH9, SAP30BP, RECQL5, STRIT1, OR51I1, AXDND1, HESX1, HELB,
CEP44, FBXO8, CDADC1, FEZF2, OR4K1, AQP6, FAM236B, RBMXL1, FAM171B, CERKL, RNFT2, NEUROD1, SPRING1, PSMA4, PCDHB3, RNF17, SOX6, SLC35A2, TOP2A, ZKSCAN4, OR5C1, POT1, MUSK, DDIT4L, FBN1,
RBPMS2, OR6K3, SMIM45, OR2T35, KLHDC1, GPR22, KDM4C, ZBBX, CUBN, PLCD4, BMP2K, LARP4, PCDHB1, MAOB, SEMA4F, LSMEM1, NANS, UGT3A2, ORMDL2, DMAC1, ARHGAP9, EDRF1, SULT1B1, C4A, EML4,
CLEC6A, GTF2H3, EIF2B1, RESF1, PYROXD1, PRSS57, CWC25, CSTF2T, PFN4, TMEM207, RIPPLY2, MPPE1, EHBP1, SRFBP1, OR4C3, C2CD5, CORT, CYP4F8, MYH8, ALDH7A1, KBTBD7, ARHGAP29, L3MBTL4, TTLL1, CD163L1,
GPR157, ZNF212, GOLGA4, WASHC4, NIPSNAP3A, SNAPC1, GJB1, SPINK13, CFAP58, ARHGEF7, MOGAT1, OR6S1, TNFSF15, CCL22, ADGRF4, RBMX2, ABTB3, ANO3, ZCCHC7, FYTTD1, RDH16, OR2W3, GCNT1, TMEM225, AOC1,
TRPC6, CST3, OR10C1, RFXANK, PIN4, ADGRG4, LRTM3, PSMA5, CETN3, PPP1CB, ACOT1, UTP14C, PANK4, ANKRD31, GUCY2C, OR9K2, TSR2, GCNT3, INSIG2, CRACD, SHISA5, METTL21C, NLRP14, NCR1, RNASE3,
GCG, OR10H2, ZC2HC1B, IHO1, KCTD18, UPRT, RPL36AL, ADHFE1, BGLAP, KRTAP11-1, PLPP1, PRSS50, MTNR1A, LIPM, LPAR6, MS4A8, AP5M1, RWDD3, POLE2, RFC2, PRRG4, CTSK, NALCN, MBD3L5, SLITRK1,
RPL28, OR6K2, MRNIP, VPS41, DCAKD, HMG20A, FSHB, TERF2, TRIM16, KIF2A, RBM22, CEP135, SLC11A2, MIER1, ANKS4B, OR52B6, SMNDC1, OR5F1, ZSWIM8, IGSF1, MRPS2, RTCA, SKA1, MAGEB18, CCDC181,
SULT6B1, ITIH5, LRRTM3, CNOT11, LPIN2, TCTN1, SLC25A17, PRPF40B, VLDLR, CCDC78, LRRC9, PML, YTHDC2, PPP1R12A, ACAD10, TJAP1, CDK14, TYRP1, GJB2, DPH6, ZBTB12, SLC17A3, OR56B4, PCDHAC2, OR51B4,
SRMS, STK25, SMCO1, FGF13, NUS1, FSCB, ASPG, WDR36, TBC1D22A, CPSF6, PRRC1, LSM10, OR51L1, SLC25A5, IL1RAPL1, TMPRSS15, KDM2B, OR51A7, UGCG, LYVE1, TMEM106B, OR10G3, PUS7, OCM, ABCC12,
TULP3, ANG, CD59, MRPS33, EXOSC4, CYP4V2, PPP1CA, HAO1, QTRT2, SLC24A4, TOMM70, RPS27A, MIOX, PLAA, KLRK1, MAP3K4, CDH12, ATG4C, DHX8, TAF8, SEC23IP, OR4K5, PCDHGB1, HOXD8, AFAP1,
PCDHGA11, NFXL1, TMEM213, EVX2, LMAN1, OTX2, RBM25, PRR18, PPIF, EME1, ADCK1, DENND4A, ADAM28, NEK9, SAYSD1, GRAMD2A, USO1, MTRR, YPEL1, LIPH, SVIL, SATB2, XPOT, BUD13, ZBTB8A,
ZFP82, OR1S2, MAGEB5, PCDHGA4, CCDC186, EPHA3, GARIN1A, PRPF6, HORMAD2, CYLC2, SOCS6, TMBIM1, JMJD1C, NOM1, NEK4, DHDH, ZKSCAN5, KRTAP3-3, MEDAG, SELENOP, ZFP69, TMEM74, DLST, PROX2, OR8U1,
EPDR1, DRD3, HEMK2, SIAH3, CCDC198, LRRC8B, MYRFL, PLXNA2, STK24, GJD4, COX17, ZNF213, SUMF1, GATA1, XBP1, NDN, PLD3, DYM, ARHGAP28, KIF4B, SPEF2, PPP1R3A, MAP1LC3A, ART4, USP7,
ZNF414, UPF3B, PPY, OR5B2, CYP11A1, ATP13A3, ZNF207, OR2A12, RGS6, KIFC3, CCR1, CALHM5, PLA2G4A, AMIGO2, OR2V2, E2F2, MYO5B, BPIFC, PTRHD1, CHIC1, C1QL2, TLR8, MDC1, ST6GAL2, FAM53A,
OR9G4, SEPTIN14, XPO6, PKHD1L1, HDGF, M6PR, GPX6, OR56A4, DPY30, HDAC2, HLA-DOB, ANKRD61, LRIF1, GLIPR1L2, IFT81, ANKLE2, AKAIN1, INHBA, CTRB1, TBPL2, SLC9A4, PCDHGA8, CATSPERE, VPS45, D2HGDH,
CKS2, SERPINA6, SLC34A2, CYP4F2, GPD2, B4GALT3, DTD1, TMEM63C, USP9Y, OLA1, TRIM5, THEMIS, CARMIL3, EMC2, DIXDC1, SPRR3, IP6K1, FGF7, GLS2, CST9L, APBB1IP, FAN1, CD320, HTR3B, ADD3,
NRDE2, CEP128, PCDHGB5, SPAG6, ZC3H13, PLK4, BCL11B, HSD17B3, MAGEC3, TNN, KRTAP24-1, STX19, ACSM1, MALSU1, SEC62, DNAH8, DDI2, MRE11, POLR1F, PPID, OR2A2, ZNF483, FANCI, DERL1, SLC12A5,
TMX2, STOML3, CYLD, MRO, RAB38, CPNE2, STAT2, CCNDBP1, ACO1, DRC8, SERPINI2, IFNE, NMD3, SLC25A38, SPAG5, ACTL10, HMGXB4, LUM, TXNL1, WDR7, TP63, TUBB4B, IFI44, VXN, THSD7A,
NCAPG, DCLK2, VWC2L, ZNF239, ZNF277, DOCK4, ERRFI1, BAAT, ETNPPL, ECD, FAM149B1, HAS2, CYCS, ZNF850, PRNP, SEMA3A, CPAP, HCFC1R1, ABHD4, STRC, MRPL50, SDR9C7, KTN1, MASTL, VSTM2A,
LRRK1, SPARC, ADAM20, ERCC5, CAMK1G, FAM237B, AKR1B10, FBXO47, NUF2, GNRH1, ANKUB1, MYBBP1A, UGT1A7, GPRC6A, UXT, PNO1, IMMP2L, PIK3C2G, POLR2M, CKLF, TNMD, ST7L, KRT28, MCTS1, ECI2,
MTERF1, GPAA1, PLG, CCDC172, DEPTOR, OR2L13, TICRR, AASDHPPT, MACC1, UNK, DDR2, TUT7, SLC6A2, NUTF2, SRSF4, AGTPBP1, NAA35, PHF11, RREB1, TPGS1, RBM11, ANKRD6, POPDC1, CCL27, PNKD,
OR8B3, CAV3, IKZF2, NPR2, SLC26A8, CUEDC2, CUL2, PPIP5K1, MED28, DSPP, MAP2K5-DT, PRKAB1, PCDHGA10, BNIP3, TSACC, CCT3, CDH20, ERVFRD-1, SELENOT, CFHR1, DEFB136, TNFAIP6, HDGFL2, LOC105378220, DHRS3,
ZC3H15, OR1N1, GANC, ITGA6, ARSJ, ZDHHC16, HSD17B4, KLB, NPHS2, GALM, KARS1, WDR74, SLC35H1, MRPL4, CCDC174, ZSCAN22, OR6F1, CEND1, CCNB2, SERBP1, FGL1, LIPI, ITM2A, OR10AD1, NAPRT,
BST2, KRTAP13-2, SMCO2, CRIP3, ATG10, MVD, DEFB135, MFSD11, TUBB, ALKAL1, TBX22, TTR, DBF4, CD80, EIF2D, CDC25C, HELT, ANKRD40, FAM90A19, FYN, PI4K2B, DFFA, TRPM3, MAGEB16, TRIM29,
CXCL6, CSRP2, SPINK1, UBAP1L, MED27, MSRB2, SEPTIN11, RCAN2, DMAC2, MLF1, CABYR, HS3ST1, EZR, MFSD12, MAP3K8, CD300LG, REG1A, CETN2, NSDHL, BTN1A1, OPN1MW3, TMSB4Y, MKNK2, PTP4A1, ANKRD22,
ARAP2, DIPK1C, PDIA6, NWD2, SHISA3, OR10X1, CPSF7, GTF2F2, GIMD1, GPLD1, GLYAT, SLC37A4, NAA20, OOSP2, SHROOM3, COQ6, CEP295, EEF2K, C1QTNF1, SPTLC3, PMCH, KLK13, LGALS3, RIGI, TM4SF4,
PCDHB7, MELK, MTDH, NDUFB1, SPATA32, SH3RF1, OR8K1, EFCAB14, FCHSD2, TSC22D2, PTX3, EXOG, ALDH4A1, DPP6, OR4X1, MOSPD2, IL36RN, SND1, KCNH1, MFAP1, VSNL1, SLC6A20, SPATA13, PLS1, SMYD4,
VWF, MYLK, CEACAM21, CHAF1A, TBC1D15, CDK16, LUZP2, GATAD1, APOL6, SERPINB1, CATSPERB, TSHB, COL4A5, ABHD11, PIAS2, GPR183, H2BC1, COPS8, GPR143, PIGK, DHRS7C, PLA2G12A, NANOS1, LIPF, GP6,
DEFB110, RAB36, ARHGAP23, SLITRK6, MRPL35, OR52K2, MND1, SMIM12, SRPK1, ECHDC3, HEBP1, FAM234B, TRAPPC3L, BHMT, MTX2, APOBEC4, USH2A, MPEG1, CD36, LBX1, ZNF329, TNFSF4, LRRD1, DPPA4, DNTT,
SLC7A3, SNAPC5, NEFL, IRF5, NUBP2, RIMKLA, NPB, SFSWAP, OR4A47, EBF2, COLEC10, TTC4, NOXRED1, FBXO46, SLC13A1, ARHGAP12, ZBTB33, DUX4, OR13A1, PICK1, OXSM, SEMA3E, LYG2, IFRD2, FAM47E-STBD1,
BCLAF1, MEIG1, PIGH, ADAMTS16, SYTL5, TESMIN, MINDY4, SERPINA7, SLC9A9, BCL6, MMP25, ASH2L, IRAG1, CLCNKA, LPAR4, OR2J2, SYP, TSPYL4, FANCC, TAF1C, TRDMT1, CD79A, DSG3, OR4N5, RNF19A,
RB1CC1, B3GNT3, KITLG, LY6G5B, GCFC2, ADGRL4, GEMIN8, RMDN1, LCN8, IBSP, SLC35B2, MMGT1, FAT1, AICDA, POLK, CERT1, OOSP1, NRN1, KERA, ZNF146, B3GALT2, SPICE1, SCN10A, NDC1, FUNDC2,
F8, DTYMK, UQCRB, SUCNR1, GNAT3, ATAD1, FNDC7, CTF1, TYSND1, GMPS, CNDP1, PACSIN3, HNRNPC, GPR87, SORBS2, TPRG1, EEF1AKMT4-ECE2, CXXC4, CAVIN4, SYCP2, NDUFB7, TXNDC11, HNRNPH2, PLA2G2D, DOCK8,
MZB1, ABCF3, PPM1N, SCPEP1, TMX1, TXNDC12, ASAP3, CKAP5, KLK12, RNASE12, KCNMB3, METTL25, BMPR2, IKBKG, BORCS5, TSC1, ALKAL2, FCGR1A, SMIM18, AP4S1, CCNC, BOP1, SH3BGRL, SLC38A11, PRPF39,
CLDN10, OR6B1, MBD6, IL5RA, NDUFA3, HOXD11, H2AP, TMC1, EPS8, ECHDC1, ATOSA, LGALSL, NDUFA12, PLSCR5, RPLP2, FER, CDCA8, TBC1D19, CLPX, PDGFRA, CITED4, H3Y2, SMPD2, PPIL6, AMOT,
ADAMDEC1, GOLGA8G, WTAP, NRK, S100Z, WDR6, KPNA2, RPP14, HTD2, PSMC3IP, CHCHD3, SUN3, H3-4, TAAR1, PARPBP, TES, NUP37, ARPC5, NEU4, BORCS8, MRPS6, CBR4, LNX1, IL33R, ODF2L,
GIPC1, CCDC32, PPM1G, SLC43A1, MOCS1, DDIT3, FDCSP, NDUFA2, CENPC, THG1L, POU2F2, ANKLE1, ATG4B, IRF1, TBC1D14, NR6A1, SIGMAR1, CHAMP1, LAMB1, TMUB2, OR2A5, BLTP3A, FYB1, PCSK1N, KLF8,
KRTAP5-11, CYFIP1, KIAA1143, KIF15, CDH6, CCDC178, TRAPPC13, SHLD3, LRP12, P2RY13, TNRC6A, ENPP3, MIB1, UCMA, PLCXD3, OR8B8, CTBS, ABCB8, WDR17, PBK, COPS6, PPIG, ZMYM5, OR6B3, LHX9,
SPATS2L, TGM7, LGALS4, FOXO4, ERC2, RNF43, FIBP, GYPE, FILIP1, OTOL1, MRPL42, TMEM69, UBP1, TM4SF19, RHAG, ZNF597, SHOC1, FRK, ITGA10, IL23R, BBS1, CD4, ELL3, E2F4, CALHM4,
HOXB6, MAP6D1, COX6B1, OPRM1, PSMD9, CCDC106, ZNF865, ANKRD35, PSMD11, MTCL3, FAM171A2, COXFA4, FKBP5, TMEM179B, OR4E1, DRC7, SPMIP1, ARL2BP, GNAT1, JSRP1, TIMM9, CNOT10, SLC35A5, CLDN16, ODAD4,
MTERF4, SCGB3A2, VDAC2, PSMB4, LAMB3, AURKAIP1, MORF4L2, PSD3, HAUS4, MOGAT2, RPL36A, CCDC17, AGTR2, SLC38A1, SWSAP1, POU3F3, CYP17A1, ZRANB1, GPX2, SNX19, LRRC52, CMTR2, NDUFAF5, ESF1, RASSF9,
TCAIM, SHKBP1, CMTR1, CBLL1, S1PR2, GZMK, ZNF395, FAM181A, TAS1R2, SRPK2, PDPR, LARP7, IFI44L, TIGD4, ACTBL2, ALG8, AGBL4, UBL4A, IPO9, P2RY1, PI15, FUT8, ALAS2, AGMO, ERO1B,
ANGPTL7, CRIM1, HDHD5, ELP2, ERBIN, PTRH2, CPA1, WDR77, RDH8, CELA3A, MYCBP, AGA, ERBB2, SIPA1L3, PHF5A, DARS2, HAX1, MC3R, CCL23, CD19, STYX, TNR, SNF8, LDB2, PPP3R2,
ARHGAP30, PIGG, SCPPPQ1, CNGA2, MTA2, DMAP1, CNTN5, KRTAP13-3, RUBCN, POLR3F, SLC23A1, ACTR10, IGIP, ZFHX4, NOP58, PKN1, KBTBD11, PLEKHS1, ALPK1, TRIML1, RHBDF2, RIPK2, HNF1A, BMX, OCRL,
MTPAP, MYCBP2, CAPZB, COMMD5, FUBP3, C1R, SDHA, TMEM192, GSR, TIMM8A, TENM2, DYNLT2, DAND5, SOX5, MANF, OR52E2, CPA2, PCDHGA1, NHERF4, ASPN, ATRAID, PADI4, TYK2, TNRC6B, FLG2,
CEP15, SHCBP1L, HNRNPM, NAT10, CDCP2, OTUD5, MINDY4B, THADA, SLC17A5, A3GALT2, POLR3D, TFRC, CHL1, MORC3, ADGRG1, WFDC8, DEFB4B, SPINK7, CNTNAP2, ASB11, RSU1, PCDHB12, OR4D5, JAGN1, TRPM1,
TTC27, OR51V1, INF2, FOLR2, ZNF558, TEDDM1, TMEM70, ATG16L1, MPO, TM9SF2, TWIST2, ASB14, LIG4, ABHD13, TCERG1, DSG4, OR2T1, NATD1, FRMPD4, SNRPD2, ACOX3, AHSP, WBP1L, EYA2, FUZ,
PATE4, PCLO, NAALAD2, KLF11, PCGF1
